TOB2
Homo sapiens, miEAA, miRTarBase mature

microRNAs (99):
- hsa-miR-106b-3p
- hsa-miR-1207-5p
- hsa-miR-122-5p
- hsa-miR-1252-5p
- hsa-miR-1253
- hsa-miR-125a-3p
- hsa-miR-1293
- hsa-miR-1321
- hsa-miR-15a-5p
- hsa-miR-15b-5p
- hsa-miR-16-5p
- hsa-miR-195-5p
- hsa-miR-221-3p
- hsa-miR-302a-3p
- hsa-miR-3173-3p
- hsa-miR-32-5p
- hsa-miR-3202
- hsa-miR-320a-3p
- hsa-miR-329-3p
- hsa-miR-342-5p
- hsa-miR-3611
- hsa-miR-362-3p
- hsa-miR-363-5p
- hsa-miR-378a-3p
- hsa-miR-3934-5p
- hsa-miR-3941
- hsa-miR-424-5p
- hsa-miR-4270
- hsa-miR-4433b-3p
- hsa-miR-4441
- hsa-miR-4476
- hsa-miR-4481
- hsa-miR-4483
- hsa-miR-4493
- hsa-miR-4651
- hsa-miR-4664-5p
- hsa-miR-4732-5p
- hsa-miR-4736
- hsa-miR-4739
- hsa-miR-4740-3p
- hsa-miR-4745-5p
- hsa-miR-4755-3p
- hsa-miR-4756-5p
- hsa-miR-4763-3p
- hsa-miR-4777-5p
- hsa-miR-497-5p
- hsa-miR-5006-5p
- hsa-miR-504-3p
- hsa-miR-506-5p
- hsa-miR-518d-5p
- hsa-miR-518e-5p
- hsa-miR-518f-5p
- hsa-miR-519a-5p
- hsa-miR-519b-5p
- hsa-miR-519c-5p
- hsa-miR-520c-5p
- hsa-miR-522-5p
- hsa-miR-523-5p
- hsa-miR-526a-5p
- hsa-miR-548ao-5p
- hsa-miR-548ax
- hsa-miR-5586-3p
- hsa-miR-574-5p
- hsa-miR-608
- hsa-miR-6081
- hsa-miR-6085
- hsa-miR-6127
- hsa-miR-630
- hsa-miR-6508-5p
- hsa-miR-6510-5p
- hsa-miR-6742-5p
- hsa-miR-6745
- hsa-miR-6747-5p
- hsa-miR-6748-5p
- hsa-miR-6754-5p
- hsa-miR-6756-5p
- hsa-miR-6766-5p
- hsa-miR-6770-5p
- hsa-miR-6813-5p
- hsa-miR-6815-5p
- hsa-miR-6838-5p
- hsa-miR-6865-5p
- hsa-miR-6876-5p
- hsa-miR-6891-5p
- hsa-miR-7106-5p
- hsa-miR-7150
- hsa-miR-7160-3p
- hsa-miR-744-5p
- hsa-miR-7515
- hsa-miR-764
- hsa-miR-765
- hsa-miR-766-5p
- hsa-miR-7844-5p
- hsa-miR-8067
- hsa-miR-877-5p
- hsa-miR-892c-5p
- hsa-miR-92a-2-5p
- hsa-miR-92a-3p
- hsa-miR-92b-3p
